Relations of Homo sapiens GPRC6A in MSigDB transcription factor motif sets, through Pathway Commons

GPRC6A has its expression controlled by AR; NR3C1.